Gene set: GOBP_PHOSPHATIDYLINOSITOL_3_KINASE_PROTEIN_KINASE_B_SIGNAL_TRANSDUCTION
Species: Mus musculus
Database: MSigDB 2026.2.Mm, GO biological process
Description: phosphatidylinositol 3-kinase/protein kinase B signal transduction
Exact source: GO:0043491

Members (379):
Abcc2, Adam17, Adam8, Adora1, Adora3, Adra2a, Adra2b, Adra2c, Adtrp, Agap2, Agt, Aim2, Akt1, Akt2, Ambra1, Angpt1, Arfgef1, Arrb2, Atg14, Atp1a3, Axl, Bag4, Bank1, BC028528, Blvra,
Btbd10, Btn2a2, C1qbp, C1qtnf1, C1qtnf12, C1qtnf3, Calcr, Cass4, Cat, Cav3, Cavin3, Cbl, Ccdc65, Ccdc88a, Ccl19, Ccl21a, Ccl21b, Ccl5, Ccr7, Cd160, Cd19, Cd28, Cd2ap, Cd40, Cdc42,
Cdkn2a, Ceacam1, Ceacam2, Cep55, Chi3l1, Cib1, Clcf1, Cntf, Cntnap2, Col6a1, Col6a2, Col6a3, Cpne1, Cryba1, Csf1r, Csf3, Cx3cl1, Cx3cr1, Cxcl12, Dab2ip, Dag1, Dcaf13, Dcn, Ddb1, Ddit3,
Ddr1, Ddr2, Dipk2a, Dlg1, Drd2, Drd3, Edn1, Egf, Egfr, Eng, Ep300, Epha7, Epha8, Erbb2, Erbb3, Erbb4, Erfe, Errfi1, Eva1a, Extl3, F2, F2r, F2rl1, Fam110c, Fam3c,
Fbxl2, Fer, Fermt2, Fgf2, Fgfr1, Fgfr3, Fgr, Fkbp5, Fkrp, Flcn, Flt1, Fn1, Fpr2, Fpr3, Fshr, Fyn, Gab2, Gas6, Gata3, Gcnt2, Gdf15, Gdnf, Gfral, Gm11967, Gper1,
Gpx1, Grm2, Gsk3b, Hax1, Hbegf, Hcls1, Hcst, Hdac2, Hgf, Hmga1, Hnf1a, Hpse, Hsf1, Hyal2, Iapp, Ift80, Igf1, Igf1r, Igf2, Igfbp5, Il17a, Il18, Il1b, Il1r1, Il33,
Il6, Ilk, Inpp4a, Inpp4b, Inpp5e, Inpp5f, Inpp5k, Inppl1, Ins1, Ins2, Insr, Irs1, Irs2, Irs3, Irs4, Itgb1, Itgb1bp1, Itsn1, Jak2, Kbtbd2, Kdr, Klf4, Klk1b4, Lama1, Lamp3,
Lemd2, Lep, Lif, Lime1, Lin28a, Lingo1, Lmbrd1, Lox, Lrp2, Ltk, Magi2, Mapkap1, Maz, Meis3, Mertk, Mfhas1, Mir143, Mir205, Mir423, Mir494, Mkrn2, Mlst8, Mmp3, Mst1r, Mstn,
Mtdh, Mtm1, Mtor, Mul1, Mup1, Mup11, Mup2, Mup3, Mup4, Mup5, Mydgf, Myo16, Myoc, Myorg, Ncor1, Ndp, Nedd4, Nf1, Ngf, Ngfr, Nherf1, Nherf2, Nkx3-1, Nlrc3, Nop53,
Nox4, Nrg1, Nrxn1, Ntf3, Ntrk1, Ntrk2, Ntrk3, Nts, Nyap1, Nyap2, Obscn, Osbpl8, Osm, Otud3, P2rx4, P2ry12, Park7, Pdcd6, Pde3b, Pdgfa, Pdgfb, Pdgfc, Pdgfd, Pdgfrb, Pdk1,
Pdpk1, Pear1, Pecam1, Phb1, Phlda3, Phlpp1, Pik3ap1, Pik3c2a, Pik3c2b, Pik3c2g, Pik3c3, Pik3ca, Pik3cb, Pik3cd, Pik3cg, Pik3ip1, Pik3r1, Pik3r2, Pik3r3, Pik3r4, Pik3r5, Pink1, Pip5kl1, Pkhd1, Pld2,
Plekha1, Plk3, Plxnb1, Pou5f1, Ppara, Ppard, Ppp1r16b, Ppp2ca, Ppp2r1a, Prex2, Prkca, Prkd1, Pros1, Prr5, Prr5l, Pten, Ptk2, Ptk2b, Ptpn1, Ptpn11, Ptpn13, Ptpn6, Ptprj, Rac1, Rack1,
Ramp3, Rapgef1, Rapgef3, Rara, Rasd2, Rasgrp1, Rcn3, Reg1, Reg3a, Reln, Ret, Rgcc, Rgl2, Rictor, Rnf41, Rps6kb1, Rras, Rtn4, Rubcn, Ryk, Sco1, Selp, Sema3e, Sema4d, Sema5a,
Serpina12, Serpine2, Sesn1, Sesn2, Sesn3, Sfrp5, Sh2b3, Sirt1, Sirt7, Smpd3, Specc1l, Spry2, Src, Srpk2, Stambp, Stat3, Stk11, Stk3, Stox1, Tbk1, Tcf7l2, Tek, Tgfb1, Tgfb2, Tgfbr1,
Thbs1, Them4, Thpo, Tmco3, Tmem100, Tnf, Tnfsf11, Tpbg, Trem2, Tsc2, Tspyl5, Twist1, Txn1, Tyro3, Ube3a, Ulk4, Unc5b, Usp49, Vav1, Vav2, Vav3, Vegfa, Vegfb, Wdr72, Wdr91,
Wnt16, Wnt5a, Xbp1, Zfp36l1
